Gene list: artery stenosis
Species: Mus musculus (genes given as human orthologs)
Database: Harmonizome dataset MPO Gene-Phenotype Associations
Link: http://www.informatics.jax.org/searches/Phat.cgi?id=MP:0006135
Set type: phenotype
Association: gene-phenotype associations from phenotyping studies of knockout mice
Measurement: association by various assays depending on phenotype

Genes (21):
ABCC9 APOE CCM2 CITED2 CXCR4 DLL1 DLL4 DNAI1 EFEMP2 ELN GATA4 GATA5 GPER1 HEY2 IL1RN LOX PSEN1 RRAS RXRA SGCD ZFPM2
